miR-155-5p
Homo sapiens, TargetScan Human 7.2

Method: predicted from conserved seed matches in 3' UTRs; 8mer sites are usually the strongest, then 7mer-m8 and 7mer-A1

Predicted targets whose best site is 7mer-a1 (132):
- ACVR1 (activin A receptor type 1)
- ADAM10 (ADAM metallopeptidase domain 10)
- AGFG1 (ArfGAP with FG repeats 1)
- AGO3 (argonaute RISC catalytic component 3)
- AHCYL2 (adenosylhomocysteinase like 2)
- APC (APC regulator of Wnt signaling pathway)
- ARRB2 (arrestin beta 2)
- ATP6V1C1 (ATPase H+ transporting V1 subunit C1)
- ATP6V1G1 (ATPase H+ transporting V1 subunit G1)
- BDNF (brain derived neurotrophic factor)
- BPIFB2 (BPI fold containing family B member 2)
- BRWD3 (bromodomain and WD repeat domain containing 3)
- CACNA1C (calcium voltage-gated channel subunit alpha1 C)
- CARD11 (caspase recruitment domain family member 11)
- CBFB (core-binding factor subunit beta)
- CD274 (CD274 molecule)
- CD99L2 (CD99 molecule like 2)
- CHD8 (chromodomain helicase DNA binding protein 8)
- CKAP5 (cytoskeleton associated protein 5)
- CNIH1 (cornichon family member 1)
- COPS3 (COP9 signalosome subunit 3)
- CREB1 (cAMP responsive element binding protein 1)
- CSF2RB (colony stimulating factor 2 receptor subunit beta)
- CSNK1A1 (casein kinase 1 alpha 1)
- CTDSPL2 (CTD small phosphatase like 2)
- CYP7B1 (cytochrome P450 family 7 subfamily B member 1)
- DCP2 (decapping mRNA 2)
- DCUN1D3 (defective in cullin neddylation 1 domain containing 3)
- DHFR (dihydrofolate reductase)
- DOK6 (docking protein 6)
- EBF1 (EBF transcription factor 1)
- EEF2 (eukaryotic translation elongation factor 2)
- EEFSEC (eukaryotic elongation factor, selenocysteine-tRNA specific)
- EHD1 (EH domain containing 1)
- EHF (ETS homologous factor)
- ELAVL2 (ELAV like RNA binding protein 2)
- ELF4 (E74 like ETS transcription factor 4)
- ELK3 (ETS transcription factor ELK3)
- EMP2 (epithelial membrane protein 2)
- EMSY (EMSY transcriptional repressor, BRCA2 interacting)
- ENTPD7 (ectonucleoside triphosphate diphosphohydrolase 7)
- EPAS1 (endothelial PAS domain protein 1)
- ETNK2 (ethanolamine kinase 2)
- FAM204A (family with sequence similarity 204 member A)
- FLJ20373
- FOXK1 (forkhead box K1)
- FUBP1 (far upstream element binding protein 1)
- FZD5 (frizzled class receptor 5)
- GAB3 (GRB2 associated binding protein 3)
- GABRB2 (gamma-aminobutyric acid type A receptor subunit beta2)
- GATA3 (GATA binding protein 3)
- GRIP1 (glutamate receptor interacting protein 1)
- GSK3B (glycogen synthase kinase 3 beta)
- KANSL1 (KAT8 regulatory NSL complex subunit 1)
- KCTD7 (potassium channel tetramerization domain containing 7)
- KDM3A (lysine demethylase 3A)
- KIAA0087 (KIAA0087 lncRNA)
- KIF26B (kinesin family member 26B)
- KLF3 (KLF transcription factor 3)
- KLHL27 (kelch like family member 27)
- KPNA1 (karyopherin subunit alpha 1)
- KPNA4 (karyopherin subunit alpha 4)
- LOC730098 (uncharacterized LOC730098)
- LRP12 (LDL receptor related protein 12)
- MAFB (MAF bZIP transcription factor B)
- MARK2 (microtubule affinity regulating kinase 2)
- MEX3B (mex-3 RNA binding family member B)
- MID2 (midline 2)
- MSI2 (musashi RNA binding protein 2)
- MYLK (myosin light chain kinase)
- MYLK4 (myosin light chain kinase family member 4)
- NAA50 (N-alpha-acetyltransferase 50, NatE catalytic subunit)
- NFASC (neurofascin)
- NFIA (nuclear factor I A)
- NFIB (nuclear factor I B)
- NGEF (neuronal guanine nucleotide exchange factor)
- NR1H3 (nuclear receptor subfamily 1 group H member 3)
- NR2F2 (nuclear receptor subfamily 2 group F member 2)
- NR3C2 (nuclear receptor subfamily 3 group C member 2)
- NRG3 (neuregulin 3)
- OLFML3 (olfactomedin like 3)
- OSBPL2 (oxysterol binding protein like 2)
- PANK1 (pantothenate kinase 1)
- PATJ (PATJ crumbs cell polarity complex component)
- PELI1 (pellino E3 ubiquitin protein ligase 1)
- PLAG1 (PLAG1 zinc finger)
- PPP1R3A (protein phosphatase 1 regulatory subunit 3A)
- PPTC7 (protein phosphatase targeting COQ7)
- PRKD1 (protein kinase D1)
- PTPRJ (protein tyrosine phosphatase receptor type J)
- RAP1B (RAP1B, member of RAS oncogene family)
- RAPGEF4 (Rap guanine nucleotide exchange factor 4)
- RHEB (Ras homolog, mTORC1 binding)
- RHOQ (ras homolog family member Q)
- RLIM (ring finger protein, LIM domain interacting)
- RNF111 (ring finger protein 111)
- RSPO2 (R-spondin 2)
- RSRC2 (arginine and serine rich coiled-coil 2)
- SALL1 (spalt like transcription factor 1)
- SERTAD2 (SERTA domain containing 2)
- SESN3 (sestrin 3)
- SETD7 (SET domain containing 7, histone lysine methyltransferase)
- SH3PXD2A (SH3 and PX domains 2A)
- SHH (sonic hedgehog signaling molecule)
- SIM2 (SIM bHLH transcription factor 2)
- SMAD5 (SMAD family member 5)
- SMNDC1 (survival motor neuron domain containing 1)
- SMTNL1 (smoothelin like 1)
- SOCS6 (suppressor of cytokine signaling 6)
- SOS1 (SOS Ras/Rac guanine nucleotide exchange factor 1)
- SOX10 (SRY-box transcription factor 10)
- SPRED1 (sprouty related EVH1 domain containing 1)
- SPTY2D1 (SPT2 chromatin protein domain containing 1)
- SUFU (SUFU negative regulator of hedgehog signaling)
- SYVN1 (synoviolin 1)
- TAOK1 (TAO kinase 1)
- TFDP2 (transcription factor Dp-2)
- TLCD5 (TLC domain containing 5)
- TMEM250 (transmembrane protein 250)
- TOMM34 (translocase of outer mitochondrial membrane 34)
- TPD52 (tumor protein D52)
- UBQLN2 (ubiquilin 2)
- ULK2 (unc-51 like autophagy activating kinase 2)
- UQCR11 (ubiquinol-cytochrome c reductase, complex III subunit XI)
- USP48 (ubiquitin specific peptidase 48)
- UST (uronyl 2-sulfotransferase)
- VTI1A (vesicle transport through interaction with t-SNAREs 1A)
- XKR4 (XK related 4)
- ZNF385D (zinc finger protein 385D)
- ZNF644 (zinc finger protein 644)
- ZNF703 (zinc finger protein 703)
- ZNRF3 (zinc and ring finger 3)

Predicted targets whose best site is 7mer-m8 (179):
AAK1, ABCB11, ABHD2, ACVR2A, ARID4A, ASTN1, BAIAP2L1, BCAT1, BCLAF3, BCORL1, BRD1, BRWD1, BTBD3, C6orf89, C9orf78, CACNA2D1, CACNB4, CACUL1, CBFA2T2, CD47, CDC37, CDC73, CHAF1A, CHD7, CLCC1,
CLCN5, CLDN1, CNGB3, CNTN4, CPEB4, CREBRF, CTLA4, DNAJB7, DOCK11, DUSP14, DUSP7, EBF3, EIF5B, ELAVL4, ELL2, ELOC, ERN1, ETV1, F13A1, FBXO11, FGF2, FLT1, FOXO3, FXR1, G3BP2,
GATAD2B, HCFC2, HELZ, HIF1A, HOOK1, HYCC1, ICOSLG, IKBKE, IL6ST, ISCA2, ITK, KBTBD2, KCNA1, KCTD3, KIF3A, KLHL8, KRAS, LETMD1, LINC02860, LRRC40, LZIC, MBD5, METTL21A, MFAP3, MGP,
MIER3, MTREX, MYB, N4BP1, NFAT5, NFIX, NOVA1, NUDT4, NUFIP2, NUP43, OTULINL, PALLD, PAM, PDE12, PDE3A, PDE7A, PDS5A, PDSS2, PEG3, PICALM, PIK3CA, PIK3R1, PITPNM3, PKIA, PLCE1,
PLD5, PLEKHG3, PODN, PRMT9, PROX1, PSMG1, PTAR1, PTPN4, PTPRD, PURB, RAB30, RAB3B, RAB5C, RCN2, RCOR1, RELCH, REPS2, RORA, RPS6KA3, RPS6KB1, RPTOR, RREB1, S1PR1, SAMD12, SATB1,
SCG2, SCN1A, SEC61A2, SEPHS1, SEPTIN11, SGIP1, SHANK2, SIRT1, SKI, SLA, SLC12A6, SLC35F5, SMARCAD1, SMURF2, SOCS5, SOX11, SP3, SPIN1, SPTSSA, SRCAP, ST8SIA2, STARD8, STRN3, SWSAP1, SYT10,
TBCK, TBX20, TCIM, TERF1, TGFBR2, THAP6, TM9SF3, TMEM33, TRAF3, UBN2, USP14, USP8, VCF1, VEZF1, VPS13B, VPS53, WDR41, WNK1, WNK3, XIAP, XRN1, YWHAE, ZBTB18, ZC2HC1C, ZC3H12B,
ZFP36L2, ZMYM2, ZMYND11, ZNF518B

Predicted targets whose best site is 8mer (244):
TAB2, ALG6, LCORL, RELA, GRIN2A, FBXL17, HAUS6, G3BP1, CA13, INPP5D, PDE9A, E2F2, FBXO30, ZPLD1, RNF123, CSNK1G2, PSKH1, TBC1D15, FGF9, SPIN3, DNAJB1, ZDHHC20, RICTOR, FOSL2, COLGALT1,
TENM3, INSIG2, PPIL2, MAP3K7, ARID2, DMTF1, DHX40, PRKAR1A, UBR1, TCHP, STON1, SLC2A12, LRP1B, IRF2BP2, MORC3, SAP30L, MAP3K20, LCA5, JADE1, ARL5B, PCSK9, EXOSC7, TBR1, RAPGEF2, CTTNBP2NL,
NMT2, KDM2A, WBP1L, RNF149, MEIS1, HMGCS1, RBMS3, SATB2, FOXP1, CAMK4, RTKN2, TRMT1L, PALD1, MAP3K10, CHD9, FTO, ACTL7A, BNC2, DET1, C8orf44-SGK3, NKX3-1, FAM135A, DYNC1I1, HECW2, MMP16,
PKN2, LSM14A, LINC03122, FAM168A, CDC42EP1, HERC4, MBTD1, SLC33A1, SGK3, RFX3, HHIP, GOLGA3, ZNF248, BSDC1, AGO4, TMEM202, FBXO33, JARID2, MPEG1, MIDN, H3-3A, SACK1D, LCOR, NDFIP1, CBL,
BLTP3B, ZBTB39, IL17RB, CSF1R, SMIM13, NPHP3, HIVEP2, EPC2, TCF12, PIAS1, CASD1, MBNL3, ZNF618, TLE4, ZBTB16, RGP1, GNAS, CDX1, ANKFY1, HECW1, GMCL1, NSA2, RAB11FIP2, FYRD1, ATXN1L,
ZNF236, FGF7, CEP83, SCML2, STXBP5L, TNIK, SLC35E2B, NAV3, TIA1, LNX2, INKA2, CYB561D1, ZFP3, ZNF652, SLC35E2A, ANKRD6, ZIC3, MEF2A, G2E3, BAG5, SMAD1, TP53INP1, COL21A1, TM6SF1, PAXBP1,
KDM7A, ZSWIM6, TRIM32, EPHA3, SHOX, RPS6KA5, C3orf18, PEA15, GPM6B, ATAD2B, MSH6, ETS1, HS3ST3A1, SMARCA4, PARD3B, HBP1, TSSK1B, YWHAZ, CEP41, LRRC59, ENTPD5, RAPH1, NFYA, RBAK, ZBTB38,
MYO1D, PHC2, GPR137B, TAPT1, ANTXR2, TCF4, ACTA1, IL6R, FOS, ACVR2B, FUT9, CAB39, SOCS1, RDX, WEE1, USP9X, TRIM23, OTUB2, TADA2B, IAPP, SPI1, C15orf61, TCF7L2, BACH1, ETV3,
GPD1L, QKI, TMEM200C, EN2, VAV3, MYBL1, TSHZ3, KDM5B, CEBPB, ECT2L, SEC14L5, SMS, BCL10, TOMM20, SEMA5A, LRRC8B, KSR1, GDF6, TRIM44, CSRNP2, VMA21, AICDA, SOX1, ARVCF, TSPAN14,
KIF6, TRPS1, MYPN, HNRNPA3, VTI1B, SMUG1, FAHD2A, GABRA1, TMPRSS11BNL, UPP2, SPOCK1, GRSF1, WWC1, SMAD2, CARHSP1, UBTD2, FBXO22, S100PBP, MYO10
